Gene set: CAL120
Species: Homo sapiens
Database: Harmonizome dataset CCLE Cell Line Gene Expression Profiles
Description: disease: adenocarcinoma, breast (Cell Line Ontology, CLO_0002179)
Set type: cell line
Association: gene-cell line associations by differential expression of gene across cell lines
Measurement: gene expression by microarray

High expression (271):
MKX, PSG11, SFRP1, PSG9, GINS4, ARL1, PSG5, PSG2, NLRP10, PICSAR, UTP20, MYPN, CCDC85A, MPP7, SCAF1, RRAS, CNOT2, PTPRR, PSG1, BCL2L12, HOOK3, IRF3, TRIM58, PCDH15, OXTR,
PRR16, FRS2, ODAD2, DNAH7, FGF12, ST7-AS1, RNF180, CCT2, RPS11, YEATS4, COPZ1, RAD18, TSPAN31, PIH1D1, HDLBP, CDH10, CUL4B, CHPT1, SERPINB7, DST, GOLGA7, ZNF549, RUFY2, FNTA, DCTN2,
RGS7, CTBP1-DT, CTSC, MED14, BAG4, ATP23, MAP1LC3C, LOC100505851, NSD3, PCDHGB5, ATP5MC2, TMEM64, ERLIN2, EEF1AKMT3, NOSIP, PP12719, RNMT, POLB, LOC100506929, TMEM40, CATSPERB, CCDC89, MAEA, DAP, ABI3BP,
TCEAL1, ANKRD28, FGFR1, PIP4K2C, NPTX1, CTNND2, NETO2, DDHD2, SEH1L, THAP1, ARL2, ARHGEF9, SPIRE1, LETM2, FGF1, MIGA1, FEZ2, FAM218A, CTDSP2, PSG3, PPM1H, PARG, LINC01023, SEMA3E, TSFM,
MAP4, MGAM, KRT33B, ASAP1, OS9, RGS7BP, LHX9, MECR, DTX3, AGTR1, AKT3, EBNA1BP2, SVEP1, ZNF835, L1TD1, HTR7P1, USP14, ZNF135, TLE4, RNF170, METTL1, ADK, LOC100506844, IKBKB, GABRA3,
SAR1A, NEXN-AS1, PLPBP, CPLANE1, EIF6, ANO2, LOC728024, CSNK1G3, WNT16, PLCXD3, TEAD2, ERBIN, USP9X, ZNF329, ERCC2, CDK4, FIGN, LSM1, EIF4EBP1, LINC01465, FZD2, ZNF354C, MARCHF9, FLT3LG, ZNF304,
HERC4, RAB3IP, MRPS27, AEBP2, EPG5, PSG4, SOCS3, BRF2, PRMT1, ASPHD1, CTF1, RIMOC1, NAT14, GFRA1, WDR26, PPP4R1, TFPI, NDUFS4, C1GALT1C1, VDAC3, RAP1GAP2, URI1, NEURL1, GPAT4, DIO2,
PPEF2, RDX, ARHGEF28, SLC26A2, CTBP1, KISS1, CCDC148, RBM46, ORMDL1, SMIM19, CPA4, KCNE1, LOH12CR2, RNF123, SOCS5, EEF1A1, BDNF, ZNF667, RFNG, ZNF419, ADAM21, PISD, NAPG, CALCOCO1, LOC339803,
ANK1, CPA3, MRPS16, TMEM88, NR2F2, ATF7IP, EXOC3-AS1, DYRK2, NDRG3, ANKRD50, TNPO1, RTP3, ATP8B1, VAPA, SPAG16, HSD11B1L, AURKC, CPT1C, NEDD1, NNT, CSDC2, C5orf22, CPA5, HEXIM1, PHTF2,
PPME1, KIAA1191, MOK, DAW1, LAYN, HMGCLL1, GTPBP4, MEIOC, ZNF226, MYL12B, PITPNM3, SLC17A6, PCDHGA11, ZNF583, ZNF311, MIMS1, TKFC, SAMD8, ZNF264, LOC100131691, ZNF768, ALDH16A1, RIMS2, CEP250, COTL1,
NAT9, TGFBR3, GDI2, GRPR, CHMP2A, ANAPC13, PJA2, HIBADH, TM2D2, SLC18A3, TCEAL3, FIBP, ZFP28, SIRT1, OR2J3, DECR1, CD274, CCDC190, MON2, SLC27A5, ZNF629

Low expression (467):
P2RX7, WWTR1-AS1, RASIP1, KANK3, MROH8, KIF25, KIF6, SLAMF1, LOC100130111, CHRND, LOC100506497, CNTN2, ABCB11, SUPT7L, BTG3, TRAV39, ACE, ANKRD65, GPC3, C16orf95, CLEC5A, MTHFR, HTR3C, MYH7B, RHBG,
ZNF672, KRT85, SELP, LOC100652999, NGFR, ANKUB1, MYH11, NRAD1, RHOXF1, ADAM33, GNRH2, SIRPB2, RAMP2, NOS1, LINC01547, KCNQ2, GAS2L2, CCL1, ERVV-1, C1QB, NCR3, MAP1A, ULK3, PRDM11, GP1BA,
INKA2, LINC02875, FGF3, GRM2, PRODH, MRTFA, CD101, PKP1, GARIN3, CDH22, FAM222A, SRCIN1, KSR1, OMD, BEST1, KIAA2013, CATSPERG, FOXJ1, CHRNA2, FCRL5, HLA-G, LOC646268, TBX2, APOA4, COL27A1,
POLR2A, SH3RF3, ADCY4, GCK, LOC729296, SHC2, FUT3, CRYGC, CAMK1G, TNFAIP6, FIBCD1, GPR132, CCDC116, FUT2, LGALS12, NPBWR1, AHSP, GARIN6, TSPO2, LINC00161, SPTB, IGDCC3, KCNK16, CASS4, GSG1L,
C21orf91, RENBP, MUC6, RAB3IL1, ADAMTS14, LOC100505622, PAX2, LOC100129935, ZFP57, KLF13, SAXO1, INSRR, LIMK2, DGCR5, DNM1P46, THRSP, LOC645321, LIPC, TMEM239, LOC285000, DLEC1, GVINP1, DELEC1, LOC284865, DNMT3L,
TSGA13, CRMA, GOLGA7B, COL26A1, SLC8A3, CD86, TRAV12-1, MYCBPAP, MUC3A, SHE, SLC25A48, GGA2, TLR9, AGER, CREBBP, FABP6, TRIML2, DPEP3, MDFI, CACNB1, FOXP3, CIROZ, NMUR1, CKM, FCER1G,
CARMIL2, YJEFN3, PNCK, TRIM10, SDS, CMTM5, LILRA4, PANX2, KIF12, HIP1, SPTBN4, SPACA1, CDH23, BNIPL, ITGA10, NCR2, CLEC12A, CIMAP1C, DCAF12L2, PRMT2IP, ZNF81, STH, COL20A1, ZNF641, SLIT1,
ADGRF2P, FCRL3, NR2E3, VDR, CD40LG, CYP26A1, PODN, MASP1, FBXO40, KIF26B, LOC100506571, PUF60, CXCL9, TLE3, SH3TC1, LEFTY2, ZBTB7C-AS2, ABI3, LOC155060, IWS1, ITGA7, ATXN3L, MUC2, SLC26A1, ANGPT4,
TESK1, H1-7, TOR2A, LOC100507654, B4GALNT3, ZNF598, GCKR, KIF21B, GALP, HSF4, MAPK8IP2, ACAA1, INHBC, DNAH9, LOC100505912, CEACAM5, SH3BP5L, NECTIN1, CFAP221, TMC1, SARNP, IZUMO4, GFRA4, DRICH1, TSPEAR,
MESP2, FLJ45513, CA1, RSRC2, RASGRP2, C2, ERVFRD-1, ASIC4, RYR2, RGN, NCAPH2, GPR50, GPA33, CHRNE, ATP2A3, TPO, SLC28A2, GALNT9, IGSF10, PLCH1, EDA2R, HNRNPA2B1, KIF2B, C6orf15, EMCN,
HSPB2, TRAV30, ZNF319, KLHL25, CARD18, RTEL1, TMEM95, NEIL1, EBF4, TMEM116, FLRT1, DAND5, CDSN, RGS14, ACP4, SNX22, GPATCH3, GABRB3, AZGP1, MAPK11, SSX3, TTR, SGF29, CA14, LAMP5,
CBLL2, SOFU1, YWHAH-AS1, GABBR2, LAMA3, EMX1, LCK, TPSG1, TNN, HP, PRR30, DHRSX, UBE2E1, POMT2, HIPK4, KCNJ15, KCNT1, NEUROD4, TMPRSS3, LINC00574, DUSP15, PCDHAC2, PWRN1, SFXN5, GREB1,
PCGEM1, AVPR2, ATP13A5, TEX13B, FRMD8P1, KRT75, MESD, TEKTL1, NUDC, CCDC197, IL1A, ADGRG5, IL17C, ZGLP1, SLC38A3, ZC3H11D, KANSL2, OGN, NR1H4, RARA, TNRC6A, CIRBP-AS1, SOCS6, PASD1, USHBP1,
LOC727924, PMEL, IGSF9B, DERL3, CASR, TMEM222, CBY2, GPHA2, GAL3ST3, APOC1P1, SYN1, BLOC1S2, LENEP, DNAH8, SCAND2P, CMKLR1, TACR3, CHADL, HVCN1, GFAP, SEMA6C, ACOT11, KCNJ5-AS1, KIAA1614, SPATA31F2P,
P2RY6, KDM8, NUTM1, RBM19, CRTC1, GATA4, VWA5B1, FOXN4, FBXO39, GP9, NTN5, PHF5A, CYP3A5, SCYL3, WDFY2, SS18L2, NACAD, PPIL2, ORM1, NBR2, MEGF9, PIRT, CFAP61, SLC45A4, MMD,
PLA2G4F, HOXD10, GNG8, HOXD9, SLC5A9, CDK18, CHRNA6, ABLIM2, LINC02909, NEUROG3, CD3E, C14orf132, OMG, COMP, DCTN5, RBBP6, RET, KCNN3, ASCL1, DBH-AS1, OPRK1, LOC100506289, DHX58, C1QTNF1, CHTOP,
LOC284294, UTF1, SPATA19, LOC339975, NAALADL1, SORCS1, PTPRD, MBL2, PKNOX2, APOBEC1, IGFN1, OPRD1, GPSM3, SERPINA10, KIFC2, C2CD4C, S100B, PPP1R9B, CD1D, HHLA1, GZMM, LOC283731, LOC728084, ZDHHC18, C17orf78,
SORBS1, VTI1A, MOGAT1, GDPD5, KRTAP4-1, HUS1, PCBP1-AS1, SNCB, SLC27A3, LOC338963, TEX19, HAP1, BORCS7, AXIN2, SEMA4A, SFTPB, FGL1, SYT7, SCRIB, GARIN4, TREM1, THUMPD1, TAS2R50, RXFP2, SLC25A42,
FUT2BP, PROCA1, CXCL17, CEACAM19, COMMD5, MIR9-1HG, LOC284661, GUCY1B2, MFAP4, DLX4, LOC100505711, PRB4, H1-6, SELPLG, PREX2, DNASE1L3, BCL9
